GO term: lamellipodium
Species: Rattus norvegicus
Database: Gene Ontology annotations
Description: A thin sheetlike process extended by the leading edge of a migrating cell or extending cell process; contains a dense meshwork of actin filaments.
Identifier: GO:0030027
Parent terms: is a plasma membrane bounded cell projection; part of cell leading edge
Child terms with annotated genes: lamellipodium membrane (23); leading edge of lamellipodium (4); growth cone lamellipodium (3)
Aspect: cellular component
Evidence codes: IBA biological aspect of ancestor; IDA direct assay; IEA electronic annotation; ISO sequence orthology; ISS sequence or structural similarity

Genes annotated directly (52):
- Acta1 (actin, alpha 1, skeletal muscle): located in, ISS (part of mesenchymal stem cell)
- Acta2 (actin alpha 2, smooth muscle): located in, ISS (part of mesenchymal stem cell)
- Actc1 (actin, alpha, cardiac muscle 1): located in, ISS (part of mesenchymal stem cell)
- Actg2 (actin gamma 2, smooth muscle): located in, ISS (part of mesenchymal stem cell)
- Actr2 (actin related protein 2): located in, IDA PMID:17442843
- Actr3 (actin related protein 3): located in, IDA PMID:15252126; IEA; ISO
- Aif1 (allograft inflammatory factor 1): located in, IDA PMID:16877440; ISS; IEA; ISO
- Apbb1 (amyloid beta precursor protein binding family B member 1): located in, ISS; ISO
- Apc (APC regulator of WNT signaling pathway): located in, IDA PMID:15670646; ISS; IEA; ISO
- Arpc2 (actin related protein 2/3 complex, subunit 2): located in, IDA PMID:15684033; ISO
- Baiap2 (BAR/IMD domain containing adaptor protein 2): located in, IDA PMID:18480067
- Carmil3 (capping protein regulator and myosin 1 linker 3): is active in, IBA
- Cdc42bpb (CDC42 binding protein kinase beta): located in, ISS; IEA
- Cdh2 (cadherin 2): is active in, IBA | located in, ISO
- Cfl1 (cofilin 1): is active in, IBA | located in, IDA PMID:15252126; IEA; ISO
- Coro1b (coronin 1B): is active in, IBA | located in, IDA (part of vascular associated smooth muscle cell) PMID:22619279; ISO
- Ctnnd1 (catenin delta 1): located in, IDA PMID:12727444; ISO
- Dbn1 (drebrin 1): is active in, IBA | located in, IDA PMID:19222710
- Dmd (dystrophin): located in, IDA PMID:11368101
- Dnm2 (dynamin 2): located in, IDA PMID:9725914
- Dpp4 (dipeptidylpeptidase 4): located in, ISS; ISO
- Dpysl3 (dihydropyrimidinase-like 3): located in, IDA PMID:16181627
- Dynlt1 (dynein light chain Tctex-type 1): located in, IDA PMID:15992542
- Efhd2 (EF-hand domain family, member D2): is active in, IEA; ISO
- Fer (FER tyrosine kinase): colocalizes with, ISS; IEA | located in, ISO
- Fscn1 (fascin actin-bundling protein 1): is active in, IBA | located in, IDA PMID:18855019; IEA; ISO
- Fscn3 (fascin actin-bundling protein 3): is active in, IBA
- Inppl1 (inositol polyphosphate phosphatase-like 1): located in, IDA PMID:17535963; IEA
- Kcna2 (potassium voltage-gated channel subfamily A member 2): located in, IDA PMID:12151401
- Myh10 (myosin heavy chain 10): located in, IDA PMID:25131674; IEA
- Myh9 (myosin, heavy chain 9): located in, IDA PMID:25131674; IEA
- Myo9b (myosin IXb): is active in, IBA | located in, IDA PMID:9348541; ISO
- Notch1 (notch receptor 1): located in, ISS
- Pak1 (p21 (RAC1) activated kinase 1): located in, IDA PMID:19574218; IEA
- Parvb (parvin, beta): is active in, IBA | located in, ISO
- Pdpn (podoplanin): is active in, IBA | located in, ISS; ISO
- Pdxp (pyridoxal phosphatase): colocalizes with, ISS | located in, ISO
- Pld1 (phospholipase D1): located in, IDA PMID:18344600
- Pld2 (phospholipase D2): located in, IDA PMID:18344600
- Ppp1r9a (protein phosphatase 1, regulatory subunit 9A): located in, IDA PMID:9362513
- Ptprz1 (protein tyrosine phosphatase, receptor type Z1): located in, IDA PMID:9660874
- Rapgef3 (Rap guanine nucleotide exchange factor 3): located in, IDA (part of thyroid follicular cell) PMID:21047789; ISO
- Rdx (radixin): located in, IDA (part of thyroid follicular cell) PMID:21047789; IEA; ISO
- Rnh1 (ribonuclease/angiogenin inhibitor 1): is active in, IBA
- Rufy3 (RUN and FYVE domain containing 3): located in, IDA PMID:17439943; IEA
- Shtn1 (shootin 1): located in, IDA PMID:18519736; IDA PMID:23453953; IEA
- Snap25 (synaptosome associated protein 25): located in, IDA PMID:10625663
- Srcin1 (SRC kinase signaling inhibitor 1): located in, IDA PMID:10625663
- Stxbp2 (syntaxin binding protein 2): located in, IDA PMID:12482918
- Trpv2 (transient receptor potential cation channel, subfamily V, member 2): located in, IDA PMID:25869297
- Trpv4 (transient receptor potential cation channel, subfamily V, member 4): located in, IDA PMID:20657843
- Vasp (vasodilator-stimulated phosphoprotein): is active in, ISO | located in, IEA; ISO

Genes annotated directly: located in, ISO (45):
Tubb6 Ablim3 Stx4 Fat1 Clrn1 Als2 Washc1 Ptk2 Wasl Nf2 Nradd Nckap1 Tubb4b Dysf Ctnnb1 Twf2 Arpc5 Parva Wasf2 Cyfip1 Gsn Sh3bp1 Tsc1 Carmil2 Actb
Vamp7 Tubb5 Ppp6r1 Pxn Stx3 Gdpd2 Tubb4a Kptn Abl2 Flot2 Arpin Capzb Fgd4 Iqgap2 Mcf2l Spata13 Stx2 Ccdc88a Spef1 Bcar1

Genes annotated directly: located in, ISS; IEA; ISO (25):
- Avil (advillin)
- Brk1 (BRICK1 subunit of SCAR/WAVE actin nucleating complex)
- Cdc42bpa (CDC42 binding protein kinase alpha)
- Cib1 (calcium and integrin binding 1)
- Evl (Enah/Vasp-like)
- Kitlg (KIT ligand)
- Lima1 (LIM domain and actin binding 1)
- Limk1 (LIM domain kinase 1)
- Nme2 (NME/NM23 nucleoside diphosphate kinase 2)
- Pkn2 (protein kinase N2)
- Plce1 (phospholipase C, epsilon 1)
- Plcg1 (phospholipase C, gamma 1)
- Plekhg5 (pleckstrin homology and RhoGEF domain containing G5)
- Podxl (podocalyxin-like)
- Ppp1r9b (protein phosphatase 1, regulatory subunit 9B)
- Ptk2b (protein tyrosine kinase 2 beta)
- Ptprm (protein tyrosine phosphatase, receptor type, M)
- Rab13 (RAB13, member RAS oncogene family)
- Rac1 (Rac family small GTPase 1)
- Rhoa (ras homolog family member A)
- Rock1 (Rho-associated coiled-coil containing protein kinase 1)
- Sh3rf1 (SH3 domain containing ring finger 1)
- Stmn2 (stathmin 2)
- Tubb3 (tubulin, beta 3 class III)
- Unc5c (unc-5 netrin receptor C)

Genes annotated directly: located in, IEA; ISO (44):
Ajuba, Rab40b, Hax1, Arpc3, Pdlim4, Ctnna1, Dag1, Mtss2, Plxnd1, Coro1c, Pip5k1a, Casp8, Rac2, Dgkz, Ctnna3, Flot1, Ablim1, Vil1, Pear1, Fgd1, Phactr4, Epha2, Enah, Cdk5, Ankrd28,
Itgb1bp1, Ptpn13, Scyl3, Itsn1, Srgap2, Abi2, Fap, P4hb, Palld, Plekhh2, Carmil1, Arap3, Pik3ca, Cdh1, Ilk, Myo1g, Amotl1, Ctnna2, Tesc

Genes annotated directly: located in, IEA (27):
- Actr3b (actin related protein 3B)
- Aif1l (allograft inflammatory factor 1-like)
- Angptl3 (angiopoietin-like 3)
- Capg (capping actin protein, gelsolin like)
- Caprin1 (cell cycle associated protein 1)
- Git1 (GIT ArfGAP 1)
- Igf2bp1 (insulin-like growth factor 2 mRNA binding protein 1)
- Itgb1 (integrin subunit beta 1)
- Klhl2 (kelch-like family member 2)
- LOC102549158 (sorting nexin-1-like)
- Mefv (MEFV innate immunity regulator, pyrin)
- Myh11 (myosin heavy chain 11)
- Myo10 (myosin X)
- Nedd9 (neural precursor cell expressed, developmentally down-regulated 9)
- Nrbp1 (nuclear receptor binding protein 1)
- Pabpc1 (poly(A) binding protein, cytoplasmic 1)
- Pabpc4 (poly(A) binding protein, cytoplasmic 4)
- Pabpc6 (poly(A) binding protein, cytoplasmic 6)
- Pstpip1 (proline-serine-threonine phosphatase-interacting protein 1)
- Rab3ip (RAB3A interacting protein)
- Scrib (scribble planar cell polarity protein)
- Snx1 (sorting nexin 1)
- Snx2 (sorting nexin 2)
- Sorbs2 (sorbin and SH3 domain containing 2)
- Swap70 (switching B-cell complex subunit SWAP70)
- Tescl (tescalcin-like)
- Tesk1 (testis associated actin remodelling kinase 1)

Genes annotated directly: is active in, IBA | located in, IEA; ISO (9):
Abi1, Abi3, Abitram, Amot, Arhgap31, Coro1a, Mylk, Wasf1, Wasf3

Genes annotated directly: is active in, IBA | located in, ISS; IEA; ISO (5):
Fam89b Dbnl Cttn Arhgef7 Arhgef6

Further genes annotated to more specific terms (14):
- Dusp22 (dual specificity phosphatase 22)
- Cdc42 (cell division cycle 42)
- Cd44 (CD44 molecule)
- App (amyloid beta precursor protein)
- Itgav (integrin subunit alpha V)
- Cspg4 (chondroitin sulfate proteoglycan 4)
- Piezo1 (piezo-type mechanosensitive ion channel component 1)
- Plek2 (pleckstrin 2)
- Itgb3 (integrin subunit beta 3)
- Slc39a6 (solute carrier family 39 member 6)
- Rap2a (RAP2A, member of RAS oncogene family)
- Apc2 (APC regulator of WNT signaling pathway 2)
- Syne2 (spectrin repeat containing nuclear envelope protein 2)
- Antxr1 (ANTXR cell adhesion molecule 1)
